# abnormal lung interstitium morphology

Organism: Mus musculus (genes given as human orthologs)
Source: Harmonizome dataset MPO Gene-Phenotype Associations
Set type: phenotype
Association: gene-phenotype associations from phenotyping studies of knockout mice
Measurement: association by various assays depending on phenotype

any structural anomaly of the connective tissue located between the respiratory (airway and alveolar) epithelium, the capillary endothelium and pleural mesothelium; it contains basement membrane composed of collagen, elastin, proteoglycans, and fibronectin; it functions in the mechanical behavior of the lung, and forms a barrier to regulate the flow of plasma constituents from the capillaries to the airway and alveolar spaces (Mammalian Phenotype Ontology, MP_0002276)

Genes (22):
PTGS2, EGFR, FBLN1, CAV1, PLAT, CXCR3, ERRFI1, LYZ, STK40, EGR1, CYLD, PTHLH, CFTR, PLAU, DKC1, WNT5A, CREBBP, HAT1, SHARPIN, CEBPA, BLOC1S6, SFTPC

Link: http://www.informatics.jax.org/searches/Phat.cgi?id=MP:0002276
